Organism: Homo sapiens
Source: Harmonizome dataset GO Biological Process Annotations 2015
Set type: biological process

Genes (120):
MADCAM1 MMP28 FADD CXCL6 F2RL1 ZNF580 HOXA7 MTUS1 S100A7 EDNRA PYCARD EDN2 TMEM102 TNFRSF14 ADAM17 CXCL12 XCL1 CD300A CAMK1D PLCB1 CCL2 CCR1 TACR1 PTK2B CCL28
IL23A MIA3 LBP NOD2 LYN CREB3 CCL24 NCKAP1L CCR7 HMOX1 CXCR2 CCL3 IL33 JAM3 CXCL8 BMP5 MPP1 CXCL3 RABGEF1 SELE RIPK3 CCL19 IL4 TLR2 GREM1
ADORA3 CXCL2 PTPRJ CD74 TNFSF14 OLFM4 RAC1 GCSAM ECM1 S100A14 WNT5A C1QBP SLIT2 ICAM1 CCL5 ADAM10 VEGFD CXCL10 PF4V1 ZP3 C5 PF4 IL6R IL6 ADA
PTGER4 ITGA2B PLVAP CXCL13 PPBP VEGFC APOD CCL20 CXCL9 CCL25 F7 ADAM8 TIRAP CXCL5 CXCL11 VEGFA PADI2 THBS4 CCL21 C5AR2 RAC2 RARRES2 CXCL1 BDKRB1 ITGA2
WASL CMKLR1 STK10 GAS6 AIF1 THBS1 CCL7 MSN CXCR3 SELP CALR SERPINE1 C3AR1 TNF LGALS3 PLA2G7 CCR2 EDN3 ADORA1 EDN1

Gene set: regulation of leukocyte migration
Any process that modulates the frequency, rate, or extent of leukocyte migration. (Gene Ontology, GO_0002685)
Link: http://amigo.geneontology.org/amigo/term/GO:0002685
